Organism: Homo sapiens
Source: miEAA, miRWalk GO mature

microRNAs (28):
- hsa-miR-100-5p
- hsa-miR-101-3p
- hsa-miR-126-3p
- hsa-miR-1260b
- hsa-miR-140-5p
- hsa-miR-143-3p
- hsa-miR-148a-3p
- hsa-miR-148b-3p
- hsa-miR-149-5p
- hsa-miR-152-3p
- hsa-miR-155-5p
- hsa-miR-185-5p
- hsa-miR-18a-3p
- hsa-miR-193b-3p
- hsa-miR-194-5p
- hsa-miR-26a-5p
- hsa-miR-29a-3p
- hsa-miR-29b-3p
- hsa-miR-29c-3p
- hsa-miR-301b-3p
- hsa-miR-30b-5p
- hsa-miR-335-5p
- hsa-miR-342-3p
- hsa-miR-369-5p
- hsa-miR-375-3p
- hsa-miR-484
- hsa-miR-877-3p
- hsa-miR-93-5p

microRNA set: GO0003886 dna cytosine 5 methyltransferase activity
